Gene list: GOBP_MUSCLE_CELL_CELLULAR_HOMEOSTASIS
Species: Mus musculus
Database: MSigDB 2026.2.Mm, GO biological process
Description: muscle cell cellular homeostasis
Exact source: GO:0046716

Members (21):
Cfl2, Large1, Apc, Tgfb1, Hif1a, Dmd, Lox, Il6, Srf, Aldoa, Ostn, Lamp2, Trim32, Mstn, Gaa, Chrna1, Mtm1, Bag3, Plg, Sod1, Pfkm
